# Broad metatarsal

Organism: Homo sapiens
Source: Human Phenotype Ontology gene annotations

Increased side-to-side width of a metatarsal bone.

Genes with this phenotype in their diseases (9):
- ADAMTS10 (ADAM metallopeptidase with thrombospondin type 1 motif 10): Weill-Marchesani syndrome 1 (OMIM:277600)
- FBN1 (fibrillin 1): Weill-Marchesani syndrome 2, dominant (OMIM:608328)
- FGFR1 (fibroblast growth factor receptor 1): osteoglophonic dysplasia (OMIM:166250); Jackson-Weiss syndrome (OMIM:123150)
- FGFR2 (fibroblast growth factor receptor 2): Jackson-Weiss syndrome (ORPHA:1540, very frequent); Jackson-Weiss syndrome (OMIM:123150)
- MMP2 (matrix metallopeptidase 2): multicentric osteolysis, nodulosis, and arthropathy (OMIM:259600, 11/11)
- NPR2 (natriuretic peptide receptor 2): acromesomelic dysplasia 1, Maroteaux type (OMIM:602875)
- PDE4D (phosphodiesterase 4D): PDE4D haploinsufficiency syndrome (ORPHA:439822, very frequent)
- PTH1R (parathyroid hormone 1 receptor): Eiken syndrome (OMIM:600002, 1/1)
- RAB33B (RAB33B, member RAS oncogene family): Smith-McCort dysplasia 2 (OMIM:615222, 1/1)

Further genes annotated to more specific terms (4):
ABCC9 CANT1 IFT56 NEK1

Identifier: HP:0001783
Synonyms: Wide long bone of foot
Parent terms: is a Abnormal metatarsal morphology
Child terms with annotated genes: Broad first metatarsal (6)
